Action Tremor
Homo sapiens, Enrichr library DisGeNET

Set type: genes associated with a disease
Resource: https://www.disgenet.org

Genes (53):
- ABCB7 (ATP binding cassette subfamily B member 7)
- ABHD12 (abhydrolase domain containing 12, lysophospholipase)
- ACHE (acetylcholinesterase (Yt blood group))
- ADORA2A (adenosine A2a receptor)
- ADRB2 (adrenoceptor beta 2)
- AKT1 (AKT serine/threonine kinase 1)
- ATCAY (ATCAY kinesin light chain interacting caytaxin)
- ATP6AP2 (ATPase H+ transporting accessory protein 2)
- ATP7A (ATPase copper transporting alpha)
- ATXN2 (ataxin 2)
- ATXN3 (ataxin 3)
- CCDC88C (coiled-coil and HOOK domain protein 88C)
- CHRM4 (cholinergic receptor muscarinic 4)
- CSTB (cystatin B)
- CTDP1 (CTD phosphatase 1)
- CUL4B (cullin 4B)
- CYP2D6 (cytochrome P450 family 2 subfamily D member 6 (gene/pseudogene))
- FMR1 (fragile X messenger ribonucleoprotein 1)
- FXN (frataxin)
- GABRA1 (gamma-aminobutyric acid type A receptor subunit alpha1)
- GJC2 (gap junction protein gamma 2)
- GSS (glutathione synthetase)
- HTR1A (5-hydroxytryptamine receptor 1A)
- HYCC1 (hyccin PI4KA lipid kinase complex subunit 1)
- ITM2B (integral membrane protein 2B)
- JPH3 (junctophilin 3)
- KCNJ10 (potassium inwardly rectifying channel subfamily J member 10)
- LY6E (lymphocyte antigen 6 family member E)
- PIK3CA (phosphatidylinositol-4,5-bisphosphate 3-kinase catalytic subunit alpha)
- PLA2G6 (phospholipase A2 group VI)
- PNPLA6 (patatin like domain 6, lysophospholipase)
- POLR3B (RNA polymerase III subunit B)
- PPP1R15B (protein phosphatase 1 regulatory subunit 15B)
- PPP2R2B (protein phosphatase 2 regulatory subunit Bbeta)
- PRICKLE1 (prickle planar cell polarity protein 1)
- PTEN (phosphatase and tensin homolog)
- RARS1 (arginyl-tRNA synthetase 1)
- SCARB2 (scavenger receptor class B member 2)
- SCN8A (sodium voltage-gated channel alpha subunit 8)
- SCP2 (sterol carrier protein 2)
- SCYL1 (SCY1 like pseudokinase 1)
- SLC6A17 (solute carrier family 6 member 17)
- SLC9A1 (solute carrier family 9 member A1)
- SPTBN2 (spectrin beta, non-erythrocytic 2)
- TBP (TATA-box binding protein)
- TENM4 (teneurin transmembrane protein 4)
- TGM6 (transglutaminase 6)
- TRH (thyrotropin releasing hormone)
- UBE3A (ubiquitin protein ligase E3A)
- UROC1 (urocanate hydratase 1)
- VLDLR (very low density lipoprotein receptor)
- VWA3B (von Willebrand factor A domain containing 3B)
- XPNPEP3 (X-prolyl aminopeptidase 3)
